microRNA set: Rbfox2
Species: Mus musculus
Database: miEAA, miRTarBase mature

microRNAs (8):
mmu-miR-204-5p, mmu-miR-211-5p, mmu-miR-298-5p, mmu-miR-3059-5p, mmu-miR-3971, mmu-miR-511-3p, mmu-miR-709, mmu-miR-7b-5p
